Gene set: GOBP_ENZYME_DIRECTED_RRNA_PSEUDOURIDINE_SYNTHESIS
Species: Mus musculus
Database: MSigDB 2026.2.Mm, GO biological process
Description: enzyme-directed rRNA pseudouridine synthesis
Exact source: GO:0000455

Members (6):
Rpusd1, Tsr3, Rpusd4, Rpusd2, Rpusd3, Dkc1
